secondary cell septum biogenesis
Nakaseomyces glabratus CBS 138, Gene Ontology annotations

A cellular process that results in the biosynthesis of constituent macromolecules, assembly, and arrangement of constituent parts of a secondary cell septum following nuclear division.

Identifier: GO:1990344
Parent terms: is a cellular component biogenesis; is a mitotic cytokinetic process; part of mitotic division septum assembly
Aspect: biological process
Evidence codes: IEA electronic annotation

Genes annotated directly (1):
- FKS1 (1,3-beta-D-glucan synthase): acts upstream of or within, IEA
